L3MBTL3 (L3MBTL histone methyl-lysine binding protein 3)
Homo sapiens, ChEA3 tissue library, upper GI

Content: genes co-expressed with the factor in samples of this tissue

Co-expressed genes (300):
RP11-40B20.1, RP11-255B23.1, RP11-318A15.7, EEF1GP2, NOX3, WDR88, EFCAB13, CAMK2G, AC140076.1, RP11-15E18.5, BEND5, PCDHB19P, AC019097.7, AC009133.22, C5orf22, RPS15AP10, RP11-314A20.1, LATS1, CTD-2312P21.1, NSG2, SETP12, DCAF5, SUPT7L, H3P4, B3GLCT,
CD70, CCDC38, HMGB1P5, CTD-3214H19.4, RP5-828K20.1, NISCH, GPAA1P2, MED22, DNM1L, H3C13, PRORP, MISFA, RP11-366M4.2, EEF1A1P14, TNNI1, KLF12, RP11-686D22.7, NEDD4L, PTK2, RIMS2, DCAF7, BCL7A, ABCA5, UPRT, RP11-264F23.1,
SLC9A7P1, ZNF790, CCT6A2P, TAF4B, PDCD2, VAMP1, DSG2, FZD2, TBP, RPL34P18, P2RX6, RP11-384K6.6, VWA2, TPM3P6, RPL14P1, ADGRG2, EIF2D, ELOVL5, STING1, ANKRD33B, ZNF174, SSR1, EGR2, CLDND2, TUBA8,
IER5L, OLFM3, LRCH4, SLC35G5, RPS7P11, TLK1, CTD-2021A8.3, PDCD11, DGKB, GRAMD2A, CFHR1, MANF, MAPK12, EXOC3L4, MYOZ3, BAG1, SETD1A, TEDDM1, PHETA1, ZKSCAN4, RP3-370M22.8, ANAPC1P1, TMEM268, AC007906.1, SLC16A13,
SLC25A34, MASTL, ABCC4, RRAS, C20orf144, TRPC1, PFDN1, HP1BP3, NDUFAF8, ASPG, CH17-270A2.2, ZZZ3, MOB3C, MTND6P4, BARX1, RPL3P3, LRRC70, TBPL2, MSRA, SLC52A3, AFG2A, RPS26P31, RP11-182N22.7, FAM161B, RP11-301M17.1,
ZNF182, RP11-157F20.1, MED28, RPL21P129, AC104534.3, WDR53, SLC35A2, RPS26P47, RP1-217P22.2, FAM74A4, RP11-211A18.2, MTRNR2L5, REXO1L1P, ACTR5, CYREN, MATK, H3P16, COL11A1, POLDIP3, LSM1P1, CPLX4, CARS2, DNAH17, AP1AR, BUD13,
HOXB7, WHRN, RHOG, DENND6A, ZNF649, PCSK6, FKBP14, RP11-83M16.3, PDHB, PDIK1L, HLA-K, TMCC3, CCNT2, C1orf162, SLC5A3, NKAPP1, RP11-309L24.4, GTPBP8, DEDD, RPL24P4, KRT8P33, LRRC37A5P, HBA2, IFITM9P, SIGLEC14,
RPS27P29, GIPC3, SLC35D1, C6orf52, MFAP3, SHISA7, TBKBP1, HNRNPA1, TPM3P9, MOV10, CBFA2T2, ARL6IP4, RPS6KB2, CDCA2, TUT1, HMGN2P46, RP11-486M3.3, RBM12, RPL7P32, LRP8, RAB43, HMGB1P20, TBX6, THG1L, PGPEP1L,
TSGA13, RFLNB, CCNF, RPSAP27, RP11-364B6.2, RPL21P108, CLK2, CTD-2207L17.1, THAP7, RP1-138B7.4, RASGRF1, ISOC2, GTF3C3, SHOC1, IL1RAPL1, RPL7P58, LARP6, ZNF648, YIPF7, RP11-348H3.5, MRPS2, ATP6V0E2, RP11-531F16.3, RPL36AP29, HMGB1P10,
ST8SIA6, CCDC183, INSL6, RP11-26H16.1, NBPF9, RBBP7, RP11-597D13.7, DUS1L, RP11-89K11.1, CLEC18A, HSD17B14, RP11-1277A3.2, CLCN2, TEKT5, DHPS, BCAR3, ODAPH, LPAR1, ACYP2, ZMYM5, CTC-512J14.1, CYP2C9, TRIP6, DVL2, HLA-J,
SMARCD1, UBE2Q2P16, RCC1L, ADAM22, ADO, RP11-21G15.1, HUNK, MED6, RP11-432F4.2, GPR12, SHISAL2A, RP11-497H16.7, NTF3, TCFL5, RP11-411B6.6, WDFY1, MRPS31, NAA16, RP11-83J16.1, METTL16, PTGER2, RP11-762H8.2, UBXN8, RP11-574K11.31, SEC63,
MAGEE1, DEXI, RP11-93H12.3, OR6C4, RP11-451O13.1, SMG9, COG3, RP11-678D18.1, TCEAL3, CTD-2315A10.2, FNDC10, CEP57L1P1, IPO5P1, AC245015.1, CDRT4, CTC-448F2.3, CD200R1L, CIDEC, APOBEC3G, SLFN12, GDPD1, RP11-296O14.1, SERHL2, RP11-440K22.1, RP11-435F13.2
